Organism: Homo sapiens
Source: Enrichr library Rummagene transcription factors
Set type: gene sets mined from supplementary tables of open-access papers
Resource: https://rummagene.com/

Genes (158):
ABRA, ADCK5, ADCY8, ANGPT1, ANKRD46, ARC, ARHGAP39, ASAP1, ATP6V0D2, ATP6V1C1, AZIN1, BAALC, CA1, CA2, CA3, CALB1, CCDC166, CCNE2, CDH17, CHMP4C, CHRAC1, COLEC10, COMMD5, CPNE3, CPQ,
CPSF1, CTHRC1, CYC1, CYP11B1, CYP11B2, CYRIB, DECR1, DERL1, DGAT1, DNAAF11, DPYS, EBAG9, EEF1D, EIF3E, EIF3H, EMC2, ENY2, ERICH5, ESRP1, EXOSC4, EXT1, FABP4, FABP5, FABP5P3, FABP9,
FOXH1, GDF6, GEM, GFUS, GML, GPAA1, GPT, GRINA, GSDMD, HAS2, HSF1, INTS8, KCNK9, KCNQ3, KCNV1, KHDRBS3, KIFC2, KLF10, LAPTM4B, LRATD2, LRP12, LRRC14, LRRC24, LRRCC1, LY6D,
LY6E, LY6H, LYNX1, LYNX1-SLURP2, MAF1, MAL2, MAPK15, MATN2, MED30, MMP16, MROH1, MTDH, MTSS1, NBN, NCALD, NDRG1, NDUFAF6, NDUFB9, NRBP2, NSMCE2, NTAQ1, NUDCD1, ODF1, OPLAH, OSR2,
PABPC1, PABPC3, PDP1, PHF20L1, PLEKHF2, PMP2, POLR2K, POP1, PPP1R16A, PTDSS1, PTK2, PTP4A3, PUF60, RAD21, RAD54B, RALYL, RECQL4, RIPK2, RMDN1, RNF19A, RPL30, RPL8, RSPO2, SAMD12, SCRT1,
SDC2, SHARPIN, SLA, SLC26A7, SLC39A4, SQLE, ST3GAL1, STK3, TATDN1, TBC1D31, TG, THEM6, TMEM65, TMEM67, TNFRSF11B, TONSL, TP53INP1, TPD52, TRAPPC9, TRHR, TRIB1, TRPS1, TYW2, UBR5, UQCRB,
VPS28, WWP1, YWHAZ, ZFTRAF1, ZHX1, ZHX2, ZNF704, ZNF706

Gene set: PMC5740759-40246 2017 131 MOESM1 ESM.xlsx-Table S6-Synteny-Syntenic Analysis For 29 HSF1-CanSig 8Q Genes HSF1
Study: PMC5740759
